# chemical compound excretion: increased (rhodamine 6G)

Organism: Nakaseomyces glabratus CBS 138
Source: Candida Genome Database phenotype annotations

Genes whose perturbation gives this phenotype (1):
- NTH1: null, haploid, classical genetics, shows faster efflux of rhodamine 6G than wild type PMID:39853120

Parent terms: is a chemical compound excretion: increased
